Organism: Homo sapiens
Source: Enrichr library BioPlex 2017
Set type: proteins that physically interact with the named protein or belong to its complex
Resource: http://bioplex.hms.harvard.edu/

Genes (19):
RFPL4B AURKA LPXN SLC27A3 MAP3K6 ZFYVE1 C1orf105 LMO2 ZNF576 PDLIM7 TEKT3 PHYHIP TRIM35 TRIP6 LGALS12 ZNF843 PPP2R3A PFDN2 GOLGA4

Gene set: LIMD1
